GO term: RNA-templated transcription
Species: Rattus norvegicus
Database: Gene Ontology annotations
Description: The synthesis of an RNA transcript from an RNA template.
Identifier: GO:0001172
Synonyms: transcription, RNA-dependent; transcription, RNA-templated
Parent terms: is a RNA biosynthetic process; part of gene expression
Child terms with annotated genes: siRNA transcription (1)
Aspect: biological process
Evidence codes: IEA electronic annotation; ISO sequence orthology

Genes annotated directly (3):
- Polr2a (RNA polymerase II subunit A): involved in, IEA
- Polr2b (RNA polymerase II subunit B): involved in, IEA
- Tert (telomerase reverse transcriptase): involved in, IEA; ISO
